microRNA set: Stxbp3a
Species: Mus musculus
Database: miEAA, miRTarBase mature

microRNAs (1):
mmu-miR-15a-5p
